Organism: Homo sapiens
Source: miEAA, miRWalk GO mature

microRNAs (94):
- hsa-let-7a-5p
- hsa-let-7b-5p
- hsa-let-7c-5p
- hsa-let-7e-3p
- hsa-let-7f-5p
- hsa-let-7i-5p
- hsa-miR-1-3p
- hsa-miR-100-5p
- hsa-miR-103a-3p
- hsa-miR-106b-5p
- hsa-miR-107
- hsa-miR-10a-5p
- hsa-miR-122-5p
- hsa-miR-1226-3p
- hsa-miR-1226-5p
- hsa-miR-124-3p
- hsa-miR-125a-5p
- hsa-miR-126-3p
- hsa-miR-128-3p
- hsa-miR-1287-5p
- hsa-miR-1301-3p
- hsa-miR-132-3p
- hsa-miR-133b
- hsa-miR-140-3p
- hsa-miR-141-3p
- hsa-miR-146a-5p
- hsa-miR-146b-5p
- hsa-miR-148a-3p
- hsa-miR-148b-5p
- hsa-miR-155-5p
- hsa-miR-15a-5p
- hsa-miR-15b-5p
- hsa-miR-16-5p
- hsa-miR-17-5p
- hsa-miR-181a-5p
- hsa-miR-181b-5p
- hsa-miR-185-5p
- hsa-miR-186-5p
- hsa-miR-18a-3p
- hsa-miR-18a-5p
- hsa-miR-192-5p
- hsa-miR-193b-3p
- hsa-miR-193b-5p
- hsa-miR-195-5p
- hsa-miR-196a-5p
- hsa-miR-196b-5p
- hsa-miR-199a-3p
- hsa-miR-199a-5p
- hsa-miR-19a-3p
- hsa-miR-203a-3p
- hsa-miR-20a-5p
- hsa-miR-21-5p
- hsa-miR-214-3p
- hsa-miR-215-5p
- hsa-miR-221-3p
- hsa-miR-222-3p
- hsa-miR-23b-3p
- hsa-miR-24-3p
- hsa-miR-25-3p
- hsa-miR-26a-5p
- hsa-miR-26b-5p
- hsa-miR-27b-3p
- hsa-miR-296-3p
- hsa-miR-29a-3p
- hsa-miR-30b-5p
- hsa-miR-30c-5p
- hsa-miR-30d-5p
- hsa-miR-32-5p
- hsa-miR-320a-3p
- hsa-miR-320b
- hsa-miR-324-3p
- hsa-miR-328-3p
- hsa-miR-330-5p
- hsa-miR-335-5p
- hsa-miR-33a-5p
- hsa-miR-34a-5p
- hsa-miR-375-3p
- hsa-miR-378a-3p
- hsa-miR-421
- hsa-miR-423-3p
- hsa-miR-425-5p
- hsa-miR-484
- hsa-miR-615-3p
- hsa-miR-7-5p
- hsa-miR-744-5p
- hsa-miR-760
- hsa-miR-769-3p
- hsa-miR-877-5p
- hsa-miR-92a-1-5p
- hsa-miR-92a-3p
- hsa-miR-93-3p
- hsa-miR-93-5p
- hsa-miR-98-5p
- hsa-miR-99a-5p

microRNA set: GO0007254 jnk cascade
